Set: BL7649 (MAP4K1)
Species: Homo sapiens
Database: Harmonizome dataset NURSA Protein Complexes
Set type: protein complex
Association: protein-protein complex associations by identification of protein in complex recovered using IP-MS
Measurement: protein complex by immuno-precipitation followed by mass spectrometry

Genes (62):
- ACTG1 (actin gamma 1)
- ACTG2 (actin gamma 2, smooth muscle)
- ATM (ATM serine/threonine kinase)
- ATXN1L (ataxin 1 like)
- CAD (carbamoyl-phosphate synthetase 2, aspartate transcarbamylase, and dihydroorotase)
- CPSF7 (cleavage and polyadenylation specific factor 7)
- CUX1 (cut like homeobox 1)
- DDX21 (DExD-box helicase 21)
- EEF1A1 (eukaryotic translation elongation factor 1 alpha 1)
- EEF1A2 (eukaryotic translation elongation factor 1 alpha 2)
- EIF4A2 (eukaryotic translation initiation factor 4A2)
- EPS15 (epidermal growth factor receptor pathway substrate 15)
- FLNA (filamin A)
- GCN1 (GCN1 activator of EIF2AK4)
- GEMIN5 (gem nuclear organelle associated protein 5)
- HNRNPK (heterogeneous nuclear ribonucleoprotein K)
- HSP90AB1 (heat shock protein 90 alpha family class B member 1)
- HSPA1B (heat shock protein family A (Hsp70) member 1B)
- HSPA1L (heat shock protein family A (Hsp70) member 1 like)
- HSPA2 (heat shock protein family A (Hsp70) member 2)
- HSPA5 (heat shock protein family A (Hsp70) member 5)
- HSPA6 (heat shock protein family A (Hsp70) member 6)
- HSPA8 (heat shock protein family A (Hsp70) member 8)
- HSPB1 (heat shock protein family B (small) member 1)
- IARS1 (isoleucyl-tRNA synthetase 1)
- KIF15 (kinesin family member 15)
- LMNA (lamin A/C)
- MYCBP2 (MYC binding protein 2)
- MYH9 (myosin heavy chain 9)
- NDRG1 (N-myc downstream regulated 1)
- NUCLEOLIN (nucleolin multifunctional protein)
- NUDT21 (nudix hydrolase 21)
- NUMA1 (nuclear mitotic apparatus protein 1)
- PCF11 (PCF11 cleavage and polyadenylation factor subunit)
- POLDIP3 (DNA polymerase delta interacting protein 3)
- PRMT5 (protein arginine methyltransferase 5)
- RAE1 (ribonucleic acid export 1)
- RPL14 (ribosomal protein L14)
- RPL7 (ribosomal protein L7)
- RPLP0 (ribosomal protein lateral stalk subunit P0)
- RUVBL2 (RuvB like AAA ATPase 2)
- SEC16A (SEC16 homolog A, endoplasmic reticulum export factor)
- SKP1 (S-phase kinase associated protein 1)
- SPRYD3 (SPRY domain containing 3)
- SPTAN1 (spectrin alpha, non-erythrocytic 1)
- SSBP3 (single stranded DNA binding protein 3)
- SSBP4 (single stranded DNA binding protein 4)
- TOP2A (DNA topoisomerase II alpha)
- TOP2B (DNA topoisomerase II beta)
- TRIM21 (tripartite motif containing 21)
- TUBA1C (tubulin alpha 1c)
- TUBA3E (tubulin alpha 3e)
- TUBB (tubulin beta class I)
- TUBB2A (tubulin beta 2A class IIa)
- TUBB4B (tubulin beta 4B class IVb)
- TUBB6 (tubulin beta 6 class V)
- UBA52 (ubiquitin A-52 residue ribosomal protein fusion product 1)
- UBQLN4 (ubiquilin 4)
- USP9X (ubiquitin specific peptidase 9 X-linked)
- VIM (vimentin)
- WDCP (WD repeat and coiled coil containing)
- WDR77 (WD repeat domain 77)
